# peroxisome biogenesis disorder 2B

Organism: Rattus norvegicus
Source: Alliance of Genome Resources disease annotations
Evidence codes: IEA electronic annotation

A peroxisomal biogenesis disorder that has material basis in homozygous mutation in the PEX5 gene on chromosome 12p13.3.

Associated genes (1):
- Pex5 (peroxisomal biogenesis factor 5): implicated via orthology, IEA based on PEX5 (Hsa)

Identifier: DOID:0080622
Synonyms: PBD2B
Parent terms: is a autosomal recessive disease; is a peroxisomal biogenesis disorder; is a adrenoleukodystrophy
